# calcium silicate

Organism: Homo sapiens
Source: Harmonizome dataset CTD Gene-Chemical Interactions
Set type: chemical
Association: gene-chemical associations by manual literature curation
Measurement: association by literature curation

Genes (9):
IL6, FLT1, MAPK1, RELA, MAPK3, VEGFA, CXCL8, EGFR, KDR

Link: http://ctdbase.org/detail.go?type=chem&acc=C031293
